Relations of Homo sapiens OR10A4 in curated interaction databases, through Pathway Commons

OR10A4 interacts with BRAF (BioGRID) [PMID 33961781]; GADL1 (BioGRID) [PMID 33961781]; HSPA1A (BioGRID) [PMID 33961781]; HSPA1B (BioGRID) [PMID 33961781]; HSPA7 (BioGRID) [PMID 33961781]; KIAA1549 (BioGRID) [PMID 33961781]; LRRC52 (BioGRID) [PMID 33961781]; LRRC73 (BioGRID) [PMID 33961781].